Gene list: sexual disorder
Species: Homo sapiens
Database: Harmonizome dataset GWASdb SNP-Disease Associations
Description: A disease of mental health that involves the impairment in normal sexual functioning. (Human Disease Ontology, DOID_0060043)
Link: http://jjwanglab.org/gwasdb/gwasdb2/gwasdb2/go_trait/DOID:0060043
Set type: disease
Association: gene-disease associations by manual GWAS curation
Measurement: genetic association by data aggregation from genome-wide association and other genetic association studies

Genes (18):
- IRF4 (interferon regulatory factor 4)
- ACOXL (acyl-CoA oxidase like)
- FSHR (follicle stimulating hormone receptor)
- SP140 (SP140 nuclear body protein)
- MDGA2 (MAM domain containing glycosylphosphatidylinositol anchor 2)
- TTC7A (tetratricopeptide repeat domain 7A)
- IRF8 (interferon regulatory factor 8)
- PTGFRN (prostaglandin F2 receptor inhibitor)
- ADAMTS19 (ADAM metallopeptidase with thrombospondin type 1 motif 19)
- LRP1B (LDL receptor related protein 1B)
- FARP2 (FERM, ARH/RhoGEF and pleckstrin domain protein 2)
- PHACTR2 (phosphatase and actin regulator 2)
- AOPEP (aminopeptidase O (putative))
- RMDN2 (regulator of microtubule dynamics 2)
- GLI2 (GLI family zinc finger 2)
- CELA2A (chymotrypsin like elastase 2A)
- F13B (coagulation factor XIII B chain)
- CNNM3 (cyclin and CBS domain divalent metal cation transport mediator 3)
